Disease: hypertropia
Species: Homo sapiens
Database: Rat Genome Database disease ontology annotations
Identifier: DOID:9837
Synonyms: Hypertropias
Parent terms: is a strabismus
Evidence codes: IAGP association of genotype and phenotype

Genes annotated directly (2):
- CHD7 (chromodomain helicase DNA binding protein 7): IAGP from ClinVar PMID:16400610
- ARMC9 (armadillo repeat containing 9): IAGP from ClinVar PMID:25741868
